splice
Homo sapiens, Harmonizome dataset Phosphosite Textmining Biological Term Annotations

Set type: biological term
Association: protein-biological term associations by occurrence of biological term in abstracts of publications describing phosphosite on protein
Measurement: association by text-mining

Genes (90):
ACACA ADAM22 AKT1 AQP4 BAX BCL2L11 CACNA1D CAMK2A CBL CD300LF CDK1 CFL1 CIB1 DCLK1 DEK DNM1 DNM1L DPYSL2 EIF4E ESR1 ETS1 FGFR2 FLT3 GABRG2 GRIN2A
HNRNPL ITPR1 KCNC1 KCNMA1 KDR KHDRBS1 MACROH2A1 MAP2K5 MAP2K6 MAPK1 MAPK14 MAPK3 MAPKAPK2 MAPKAPK3 MBP MEF2A MEF2C MET MITF MKNK1 MPIG6B MYC MYLK NONO NOS1
NTRK2 NTRK3 ODF2 PDCL PDE10A PDE4A PDE4D PDE6G PFKFB3 PITPNB PPARGC1A PPP1R14D PRKAA1 PRKAA2 PRKACB PRPF3 PTK2 PTK2B RAP1GAP2 RBCK1 RPS6KB2 SF1 SGO1 SIGLEC10 SLC29A1
SORBS3 SPTBN1 SRC SRSF1 STAT1 STAT5A STK11 STMN1 STX17 SYN1 TAOK2 TMPO TP53 TUBG1 WWOX
